Phenotype: Conotruncal defect
Species: Homo sapiens
Database: Human Phenotype Ontology gene annotations
Description: A congenital malformation of the outflow tract of the heart. Conotruncal defects are thought to result from a disturbance of the outflow tract of the embryonic heart, and comprise truncus arteriosus, tetralogy of Fallot, interrupted aortic arch, transposition of the great arteries, and double outlet right ventricle.
Identifier: HP:0001710
Synonyms: Conotruncal heart defects
Parent terms: is a Abnormal ventriculoarterial connection; is a Congenital malformation of the great arteries
Child terms with annotated genes: Tetralogy of Fallot (191); Double outlet right ventricle (101)

Genes with this phenotype in their diseases (2):
- EHMT1 (euchromatic histone lysine methyltransferase 1): Kleefstra syndrome 1 (OMIM:610253); Kleefstra syndrome due to 9q34 microdeletion (ORPHA:96147, occasional)
- WT1 (WT1 transcription factor): Meacham syndrome (ORPHA:3097, occasional)

Further genes annotated to more specific terms (273):
STX1A, LIMK1, DNAI1, FANCF, GDF1, FRYL, BRIP1, PALB2, BRCA1, GLI2, GJA5, STK36, DPYSL5, DNAH7, CDON, DDX3X, CFAP221, DRC1, CCDC39, SMARCB1, CHUK, UBE2T, CRIPTO, HYAL2, EIF4H,
OFD1, CCDC40, ARHGAP31, DNAAF3, NEK10, FOXC2, DGCR8, ESS2, SMARCC2, VPS35L, RSPH4A, NIPA1, ERCC4, ZMYND10, SUFU, UBE2A, BICRA, RAB23, COMT, RBM10, LUZP1, DOCK6, HLA-DRB1, PTPN22, RPL11,
GATA6, SKI, FANCD2, HIBCH, RFWD3, SKIC2, ATP6V1B2, PUF60, JMJD1C, GTF2IRD2, NCF1, FIG4, FBXL4, PIGN, PTCH1, GTF2IRD1, ODAD4, TUBG1, CITED2, AMOTL1, ROBO1, GNPAT, NXN, FOXF1, PRDM16,
FANCA, RNU4ATAC, SHH, RERE, NKX2-5, ZEB2, WASHC5, DNAAF19, TRAF7, HYDIN, KDR, DAW1, DNAH5, ODAD2, SMAD2, VAC14, SF3B4, PEX19, TBC1D24, SH3PXD2B, PTBP1, GATA4, SALL4, TMEM260, DLL1,
CCDC22, RAI1, DRC4, RSPH3, DNAJB13, RAD51, PAN2, SLX4, RFC2, HLA-B, FGFR1, UGGT1, BRAF, SALL1, HSPG2, ALX3, RSPH9, METTL27, NODAL, GNB2, ELN, ARID2, SKIC3, CIROZ, MCTP2,
FGF8, PKD1L1, CCNO, TGIF1, TMEM270, EIF2AK3, SPAG1, DDX59, GP1BB, MAD2L2, DNAJC30, DNAAF4, CHRM3, SMARCE1, RBPJ, DPF2, RRAS2, PQBP1, FANCM, CIROP, CLIP2, CXCR4, ARVCF, GATA5, MMP2,
STRA6, DNAH11, BRWD1, VPS37D, RPL5, SMARCD1, GTF2I, DNAH9, DRC2, NIPBL, SPECC1L, SEC24C, RSPH1, ARID1B, MYRF, NME8, SEMA3E, PDPN, SOX4, FANCL, KCNAB2, ZFPM2, BAZ1B, DLL4, FANCC,
NME5, NOTCH1, DGCR2, P4HA2, BCOR, SRCAP, ROR2, MMP14, PLCH1, CFAP300, ALX1, TBX2, TBX5, FANCB, PRKCZ, TMEM94, TAB2, MKKS, NOTCH2, PLXND1, UBE4B, CHD7, CASZ1, IPO8, CLXN,
SOX11, RBM8A, DDX11, NKX2-6, OTUD5, TTC12, DNAAF2, DNAH1, NADSYN1, FAAP100, RREB1, CFC1, COX7B, ZIC3, DNAAF5, CFAP74, DGCR6, SPEF2, DACT1, FKBP6, CDK8, TBX1, CHD4, BUD23, CFAP298,
SPEN, SLC35A2, GAS2L2, LRRC56, PIGL, NIPA2, DNAAF6, RAD21, XRCC2, STAG2, FANCE, HIRA, SMARCA4, MED16, ODAD3, FANCI, INTU, FOXJ1, CFAP53, DNAL1, FANCG, NR2F2, DNAAF11, ZIC2, ARID1A,
DNAI2, SF3B2, ODAD1, PAH, SIX3, DISP1, MCIDAS, DNAAF1, EOGT, UFD1, RPGR, CACNA1C, FLT4, SLC37A4, GAS1, TBL2, JAG1, BRCA2, MMP23B, RAD51C, FOXH1, GABRD, MAPKAPK5
